Organism: Homo sapiens
Source: ChEA3 tissue library, adipose
Content: genes co-expressed with the factor in samples of this tissue

Co-expressed genes (300):
LRRC56, LENG1, PCSK4, HSF2BP, DDX54, SMARCA4, ATP6V0C, SWSAP1, LIPT2, ZNF576, CDK20, PMF1-BGLAP, PPP1R3F, AC002310.11, TTLL11, KRABD3, CHURC1-FNTB, EPN1, ZNF282, CTD-2583A14.10, WDR83, TMEM234, THOC6, RPL28, DRP2,
ABLIM2, SGTA, LRWD1, GLIS1, CATSPER2P1, ZNF346, DCP1B, RHBDD3, PRRG2, TMEM39B, NOC4L, YWHABP2, C8G, LRRC45, PRMT1, ZNF446, ZBTB49, RIBC1, ZNF74, RASAL1, DHX40P1, GTF2F1, FIP1L1, TBATA, SMIM5,
PUSL1, CCDC62, KEAP1, NT5C3AP1, CABYR, GORASP2, ZDHHC1, AC002985.3, BCL2L12, TSKS, CATSPER3, PLEKHA4, PEX11G, NTHL1, PES1, TMEM161A, ARPC4-TTLL3, RP5-874C20.8, MTCL3, MARK4, ZNF622, RP11-169K16.8, TG, GMDS, TFPT,
HAUS8, C19orf47, ZNRD2, MAPKAPK2, MAEL, RNF183, PPIB, VASP, CCNP, CTD-2026G22.1, C6orf118, WFDC9, ELL3, PYDC1, PRCC, SPEM1, MPO, HSPBP1, RP3-369A17.6, FZR1, APOBEC3H, AC008074.1, CANX, DCPS, GAL3ST1,
KRABD1, DDRGK1, SPAG7, HAGHL, REEP4, CEP131, NT5M, CEACAM5, TCN1, GABRD, MROH2B, KATNB1, GFRA3, CFAP20DC, MRPL17, ZNF707, PRPF4, KRT17P5, EIF4G1, RFT1, CTB-50L17.10, DHRS13, ZFPM1, GYPA, AQP7P3,
INMT-MINDY4, PROSER2, AC068533.7, TRAF3IP2, PGLS, TERF2, PANK4, MORN1, ZNF775, TAB1, CPSF4L, TOR2A, ZNF222, EPX, PPAN, AIRE, RTKN, NCAPH2, RPS16, ZBTB17, VWA2, EVI5L, TEX264, SGF29, CHD4,
CDKN3, RHOC, GS1-124K5.2, SPMIP6, AC074141.1, FARSA, KLHL17, THOP1, ART5, TM9SF4, AGFG2, LY75-CD302, RTN2, OIP5, RABL6, RBAK-RBAKDN, PSME3, NLRP6, RP11-1365D11.1, LYLDT1, ATP5MF-PTCD1, TRAIP, RBM11, NYAP1, CFAP65,
NDOR1, APC2, CACNB3, ESS2, SLC4A1AP, ETV7, PTPN5, CIAO3, SNRPD2, RSPO2, LRRC23, GALK1, SCYL1, CCDC102A, RAD23A, FBF1, HYLS1, PKIG, ZIM2, PCGF2, FCN3, PACSIN3, YBX3, ZSCAN20, WNK3,
EXOSC5, QPCTL, LONP1, RFXANK, LAMC3, PAFAH1B3, PTOV1, MTMR14, DBN1, LRSAM1, ADM, ZHX1-C8orf76, TXNRD2, DEAF1, C2orf72, APBA3, RFX1, ZNF221, GMEB2, UBE2M, NECTIN2, SH2D2A, SAAL1, CCDC61, SAFB,
ADAP1, USP11, WBP2, ATP13A2, C21orf58, PPP6R1, KRT77, SYS1-DBNDD2, TMED1, CCDC163, EBF4, NCOR2, PEDS1, C16orf95, ASL, TOP1MT, S100A6, IL34, IPPK, HROB, ENDOV, CCDC157, HEXIM2, TRIM11, DNAJA3,
CXCL13, ARHGEF19, FDXACB1, ALDH3A1, TMEM223, AP2A1, CFAP57, CAND2, FUZ, MPP2, INTS9, MAP7D1, APOC3, WDR25, GSTP1, SMAGP, RMC1, PRKCSH, CCDC120, PEX14, GTF3C6, HYAL3, TLE6, DAZAP1, ATRIP,
UQCRC1, EVC2, DNAJC6, SZRD1, TRIM28, MRPL53, SUGCT, SH2D4B, VCP, RABEP2, SHROOM2, MDH1B, NELFB, RRBP1, STRA13, S100A2, MYH9, TP53, TARBP2, SPAG4, ATAD3A, CCDC167, MON1A, POLRMT, SLC8A3

Transcription factor: ZNF764 (zinc finger protein 764)
